# viral hepatitis

Organism: Drosophila melanogaster
Source: Alliance of Genome Resources disease annotations
Evidence codes: IEA electronic annotation

A hepatitis that involves viral infection causing inflammation of the liver.

Associated genes (7):
- CAH1 (Carbonic anhydrase 1): implicated via orthology, IEA based on CA1 (Hsa), CA2 (Hsa)
- Cyp303a1 (Cytochrome P450 303a1): implicated via orthology, IEA based on CYP2E1 (Hsa)
- dally (division abnormally delayed): marker via orthology, IEA based on GPC3 (Hsa)
- Med (Medea): marker via orthology, IEA based on SMAD4 (Hsa)
- XRCC1 (XRCC1): implicated via orthology, IEA based on XRCC1 (Hsa)
- CAH3 (Carbonic anhydrase 3): implicated via orthology, IEA based on CA1 (Hsa)
- phtm (phantom): implicated via orthology, IEA based on CYP2E1 (Hsa)

Further genes annotated to more specific terms (72):
GstT4, msn, CG13950, Zir, GstT3, LpR2, Cyp12a4, GstT1, Ance-5, CG10226, FoxP, zfh2, Mdr49, Mdr65, Rel, Sting, CG1492, Regnase-1, CG4849, Stat92E, Ugt35C1, Ugt35E1, Blimp-1, lectin-24A, Keap1,
lectin-46Cb, Cyp12b2, Acer, Hr96, Ance-4, lectin-24Db, CG4829, Ance, Cyp49a1, CG17636, Myc, Cyp12c1, Tl, Toll-9, whd, CAH7, Ugt49B2, Ugt302K1, Cyp12d1-p, hop, Myd88, PPP1R15, CG7560, Cyp18a1, arm,
aurA, PEK, Ance-2, Cyp301a1, Cyp12e1, CycD, tfc, Tehao, Mvl, Cyp12d1-d, Cyp12a5, LpR1, cact, Ance-3, CAH9, Mdr50, CG14866, fal, CG1640, GstT2, CG8891, SerT

Identifier: DOID:1884
Synonyms: viral hepatitis with hepatic coma
Parent terms: is a hepatitis; is a viral infectious disease
Child terms with annotated genes: Human Viral Hepatitis (74)
